# forebrain

Organism: Danio rerio
Source: FishEnrichr library Anatomy GeneRIF Predicted zscore
Set type: genes predicted for the term from their co-expression with genes already linked to it

Genes (14):
bhlhe22 dla dmbx1a dpysl3 draxina epha4a fgfr2 gap43 notch3 nr2e1 nr2f1a pou3f2b six3b stmn2b
